GO term: transcription by RNA polymerase III
Species: Canis lupus familiaris
Database: Gene Ontology annotations
Description: The synthesis of RNA from a DNA template by RNA polymerase III, originating at an RNAP III promoter.
Identifier: GO:0006383
Synonyms: transcription from Pol III promoter; transcription from RNA polymerase III promoter
Parent terms: is a DNA-templated transcription
Child terms with annotated genes: transcription initiation at RNA polymerase III promoter (20); termination of RNA polymerase III transcription (11); 5S class rRNA transcription by RNA polymerase III (3); snRNA transcription by RNA polymerase III (8); tRNA transcription by RNA polymerase III (5)
Aspect: biological process
Evidence codes: IBA biological aspect of ancestor; IEA electronic annotation

Genes annotated directly (1):
- GTF3C6 (general transcription factor IIIC subunit 6): involved in, IEA; IBA

Genes annotated directly: involved in, IEA (17):
- POLR3B (RNA polymerase III subunit B)
- POLR2H (RNA polymerase II, I and III subunit H)
- POLR3D (RNA polymerase III subunit D)
- POLR2E (RNA polymerase II, I and III subunit E)
- POLR3E (RNA polymerase III subunit E)
- BRF1 (BRF1 RNA polymerase III transcription initiation factor subunit)
- A0A8I3S587
- POLR3G (RNA polymerase III subunit G)
- POLR3C (RNA polymerase III subunit C)
- POLR1C (RNA polymerase I and III subunit C)
- TBP (TATA-box binding protein)
- POLR3A (RNA polymerase III subunit A)
- POLR3F (RNA polymerase III subunit F)
- GTF3C2 (general transcription factor IIIC subunit 2)
- POLR2L (RNA polymerase II, I and III subunit L)
- GTF3C3 (general transcription factor IIIC subunit 3)
- POLR3GL (RNA polymerase III subunit GL)

Further genes annotated to more specific terms (14):
A0A8I3NL68 A0A8I3S594 BDP1 CRCP GTF3C1 GTF3C4 GTF3C5 ICE1 ICE2 POLR3H POLR3K SNAPC1 SNAPC4 SNAPC5
